# 5-amino-1-ribofuranosylimidazole-4-carboxamide transmembrane transporter activity

Organism: Aspergillus nidulans FGSC A4
Source: Gene Ontology annotations
Aspect: molecular function
Evidence codes: IBA biological aspect of ancestor

Enables the transfer of 5-amino-1-ribofuranosylimidazole-4-carboxamide from one side of a membrane to the other.

Genes annotated directly (1):
- ANIA_07955 (protein furG): enables, IBA

Identifier: GO:1903089
Synonyms: acadesine transporter activity
Parent terms: is a azole transmembrane transporter activity; is a carbohydrate derivative transmembrane transporter activity
